Organism: Saccharomyces cerevisiae S288C
Source: Saccharomyces Genome Database phenotype annotations

Genes whose perturbation gives this phenotype (196):
- SLA1: reduction of function, systematic mutation set PMID:34663920
- MIG2: null, heterozygous diploid, systematic mutation set PMID:14718172
- MSN2: reduction of function, systematic mutation set PMID:34663920
- API2: null, classical genetics PMID:18806213
- FYV8: null, homozygous diploid, systematic mutation set PMID:24360837
- RPS29B: null, classical genetics PMID:22000012
- RPL35B: reduction of function, large-scale survey, mutant allele is a precise deletion of the intron PMID:22000012
- RGL1: null, heterozygous diploid, systematic mutation set PMID:14718172
- RPL35A: reduction of function, large-scale survey, mutant allele is a precise deletion of the intron PMID:22000012
- PRS1: null, heterozygous diploid, systematic mutation set PMID:24360837
- PDR5: null, classical genetics PMID:7882421; null, heterozygous diploid, systematic mutation set PMID:14718172
- SWD3 (Swd3p): null, heterozygous diploid, systematic mutation set PMID:14718172
- BEM3: null, homozygous diploid, systematic mutation set PMID:24360837
- RPL31B: reduction of function, large-scale survey, mutant allele is a precise deletion of the intron PMID:22000012
- PIN2: null, heterozygous diploid, systematic mutation set PMID:14718172
- THS1: null, heterozygous diploid, systematic mutation set PMID:24360837
- ROT2: null, homozygous diploid, systematic mutation set PMID:24360837
- ACK1: null, classical genetics PMID:18806213
- VPS65: null, heterozygous diploid, systematic mutation set PMID:14718172
- PPM1: null, homozygous diploid, systematic mutation set PMID:24360837
- FMO1: null, heterozygous diploid, systematic mutation set PMID:14718172
- YPP1: null, heterozygous diploid, systematic mutation set PMID:14718172; null, heterozygous diploid, systematic mutation set PMID:24360837
- SDO1: null, heterozygous diploid, systematic mutation set PMID:14718172
- RPS10B: reduction of function, large-scale survey, mutant allele is a precise deletion of the intron PMID:22000012
- ECM22: reduction of function, systematic mutation set PMID:34663920
- RPL17A: reduction of function, large-scale survey, mutant allele is a precise deletion of the intron PMID:22000012
- YER188W: null, heterozygous diploid, systematic mutation set PMID:14718172
- RAD55: reduction of function, systematic mutation set PMID:34663920
- MUP3: null, heterozygous diploid, systematic mutation set PMID:24360837
- SPA2: null, classical genetics PMID:18806213
- VMA4: null, classical genetics PMID:10905355
- HXT4: null, heterozygous diploid, systematic mutation set PMID:14718172
- RPS16A: reduction of function, large-scale survey, mutant allele is a precise deletion of the intron PMID:22000012
- YLR111W: null, heterozygous diploid, systematic mutation set PMID:14718172
- ALG8: null, homozygous diploid, systematic mutation set PMID:24360837
- CDC12: null, heterozygous diploid, systematic mutation set PMID:14718172; null, heterozygous diploid, systematic mutation set PMID:24360837
- YER119C-A: null, homozygous diploid, systematic mutation set PMID:24360837
- RPS14A: reduction of function, large-scale survey, mutant allele is a precise deletion of the intron PMID:22000012
- CTF19: null, classical genetics PMID:18806213
- VPS5: null, heterozygous diploid, systematic mutation set PMID:14718172
- SEC28 (coatomer subunit epsilon): null, classical genetics PMID:18806213
- PDR1: null, heterozygous diploid, systematic mutation set PMID:24360837
- YPL251W: null, heterozygous diploid, systematic mutation set PMID:14718172; null, heterozygous diploid, systematic mutation set PMID:24360837
- VPS34: null, classical genetics PMID:10905355
- DEP1: null, homozygous diploid, systematic mutation set PMID:24360837
- YJL193W: null, heterozygous diploid, systematic mutation set PMID:14718172
- RHO1 (Rho family GTPase RHO1): null, heterozygous diploid, systematic mutation set PMID:14718172; null, heterozygous diploid, systematic mutation set PMID:24360837
- YAL056C-A: null, homozygous diploid, systematic mutation set PMID:24360837
- BIM1: reduction of function, systematic mutation set PMID:34663920
- DIA4: null, heterozygous diploid, systematic mutation set PMID:14718172
- RPB3: null, heterozygous diploid, systematic mutation set PMID:14718172
- RPL7B: null, classical genetics PMID:22000012
- MIG1: null, classical genetics PMID:18806213
- SAC7: null, heterozygous diploid, systematic mutation set PMID:14718172; null, homozygous diploid, systematic mutation set PMID:24360837
- RPL27A: reduction of function, large-scale survey, mutant allele is a precise deletion of the intron PMID:22000012
- CHL1 (DNA helicase): null, classical genetics PMID:18806213
- GAS1: null, heterozygous diploid, systematic mutation set PMID:14718172
- BNI1: null, classical genetics PMID:18806213
- YPD1: null, heterozygous diploid, systematic mutation set PMID:24360837
- ALG6: null, homozygous diploid, systematic mutation set PMID:24360837
- SIS2: null, heterozygous diploid, systematic mutation set PMID:14718172
- RIT1: null, heterozygous diploid, systematic mutation set PMID:14718172
- CHL4: null, heterozygous diploid, systematic mutation set PMID:14718172
- CNE1: null, homozygous diploid, systematic mutation set PMID:24360837
- STT3: unspecified, classical genetics PMID:1538690
- ERV14: null, homozygous diploid, systematic mutation set PMID:24360837
- RGD1: null, heterozygous diploid, systematic mutation set PMID:24360837; null, homozygous diploid, systematic mutation set PMID:24360837
- RPS6A: reduction of function, large-scale survey, mutant allele is a precise deletion of the intron PMID:22000012
- FCP1: null, heterozygous diploid, systematic mutation set PMID:14718172
- HXT12: null, homozygous diploid, systematic mutation set PMID:24360837
- RPC82: reduction of function, systematic mutation set PMID:34663920
- SEC14: null, heterozygous diploid, systematic mutation set PMID:24360837
- RPL19B: reduction of function, large-scale survey, mutant allele is a precise deletion of the intron PMID:22000012
- RPA43: reduction of function, systematic mutation set PMID:34663920
- ERG4: null, homozygous diploid, systematic mutation set PMID:24360837
- CDC26: null, heterozygous diploid, systematic mutation set PMID:14718172
- MSN5 (karyopherin MSN5): null, heterozygous diploid, systematic mutation set PMID:14718172
- CIK1: null, classical genetics PMID:18806213
- RPL34A: reduction of function, large-scale survey, mutant allele is a precise deletion of the intron PMID:22000012
- UMP1: null, classical genetics PMID:18806213
- PTC3: null, heterozygous diploid, systematic mutation set PMID:14718172
- RPL36B: reduction of function, large-scale survey, mutant allele is a precise deletion of the intron PMID:22000012
- RPS9A: null, classical genetics PMID:22000012; reduction of function, large-scale survey, mutant allele is a precise deletion of the intron PMID:22000012
- RPL25 (60S ribosomal protein uL23 RPL25): reduction of function, large-scale survey, mutant allele is a precise deletion of the intron PMID:22000012
- ORC4: null, heterozygous diploid, systematic mutation set PMID:14718172
- FKS1: null, heterozygous diploid, systematic mutation set PMID:14718172
- RPS17B: null, classical genetics PMID:22000012; reduction of function, large-scale survey, mutant allele is a precise deletion of the intron PMID:22000012
- VID27: null, heterozygous diploid, systematic mutation set PMID:24360837
- VMA1: null, classical genetics PMID:10905355
- YKR032W: null, heterozygous diploid, systematic mutation set PMID:14718172
- YJL152W: null, heterozygous diploid, systematic mutation set PMID:14718172
- TCA17: null, homozygous diploid, systematic mutation set PMID:24360837
- YHR022C: null, heterozygous diploid, systematic mutation set PMID:14718172
- RPS29A: null, classical genetics PMID:22000012; reduction of function, large-scale survey, mutant allele is a precise deletion of the intron PMID:22000012
- VPS64: null, heterozygous diploid, systematic mutation set PMID:14718172
- RPS9B: null, classical genetics PMID:22000012
- YPR146C: null, heterozygous diploid, systematic mutation set PMID:14718172
- MID1: null, classical genetics PMID:18806213
- BCK1: null, classical genetics PMID:18806213
- YDR262W (uncharacterized protein): null, heterozygous diploid, systematic mutation set PMID:14718172
- VMA11: null, classical genetics PMID:10905355
- ATG15 (triglyceride lipase ATG15): null, classical genetics PMID:18806213
- RSC8: null, heterozygous diploid, systematic mutation set PMID:14718172
- VMA2: null, classical genetics PMID:10905355
- RPL34B: reduction of function, large-scale survey, mutant allele is a precise deletion of the intron PMID:22000012
- OCA4: null, homozygous diploid, systematic mutation set PMID:24360837
- YKL036C: null, heterozygous diploid, systematic mutation set PMID:14718172
- LAS21: null, classical genetics PMID:18806213
- IST1: null, heterozygous diploid, systematic mutation set PMID:14718172
- SWI3: null, heterozygous diploid, systematic mutation set PMID:14718172; reduction of function, systematic mutation set PMID:34663920
- PER1: null, classical genetics PMID:18806213
- RPS17A: null, classical genetics PMID:22000012
- ROT1: null, heterozygous diploid, systematic mutation set PMID:14718172; null, heterozygous diploid, systematic mutation set PMID:24360837
- MFM1: null, heterozygous diploid, systematic mutation set PMID:14718172
- YGR228W: null, homozygous diploid, systematic mutation set PMID:24360837
- RBL2: null, homozygous diploid, systematic mutation set PMID:24360837
- PKH1: null, homozygous diploid, systematic mutation set PMID:24360837
- RPL30: reduction of function, large-scale survey, mutant allele is a precise deletion of the intron PMID:22000012
- ERG5: null, heterozygous diploid, systematic mutation set PMID:14718172; null, homozygous diploid, systematic mutation set PMID:24360837
- EGD1: null, classical genetics PMID:18806213
- ROX3: null, heterozygous diploid, systematic mutation set PMID:14718172
- WHI3: null, homozygous diploid, systematic mutation set PMID:24360837
- ARF1: null, heterozygous diploid, systematic mutation set PMID:24360837; null, homozygous diploid, systematic mutation set PMID:24360837
- VMA13: null, classical genetics PMID:10905355
- STT4: conditional, classical genetics, permissive temperature (25°C) PMID:1538690
- OPI3: null, classical genetics PMID:18806213
- NPR1: null, heterozygous diploid, systematic mutation set PMID:14718172
- RPL14B: reduction of function, large-scale survey, mutant allele is a precise deletion of the intron PMID:22000012
- RPD3: reduction of function, systematic mutation set PMID:34663920
- AKR1: null, heterozygous diploid, systematic mutation set PMID:14718172
- VPS45: null, classical genetics PMID:10905355
- SLT2: null, heterozygous diploid, systematic mutation set PMID:14718172; reduction of function, systematic mutation set PMID:34663920
- RPL36A: reduction of function, large-scale survey, mutant allele is a precise deletion of the intron PMID:22000012
- PHO23: null, homozygous diploid, systematic mutation set PMID:24360837; reduction of function, systematic mutation set PMID:34663920
- QCR10: null, heterozygous diploid, systematic mutation set PMID:14718172
- KEG1: null, heterozygous diploid, systematic mutation set PMID:14718172
- RPS10A: reduction of function, large-scale survey, mutant allele is a precise deletion of the intron PMID:22000012
- RPL26A: reduction of function, large-scale survey, mutant allele is a precise deletion of the intron PMID:22000012
- OCT1: null, heterozygous diploid, systematic mutation set PMID:14718172
- SFG1: null, heterozygous diploid, systematic mutation set PMID:14718172
- CAR1: null, heterozygous diploid, systematic mutation set PMID:14718172
- ETR1 (enoyl-): null, homozygous diploid, systematic mutation set PMID:24360837
- YPS7 (putative aspartic endopeptidase): null, homozygous diploid, systematic mutation set PMID:24360837
- PAC2: null, heterozygous diploid, systematic mutation set PMID:14718172
- PRS3: null, homozygous diploid, systematic mutation set PMID:24360837
- STL1: null, heterozygous diploid, systematic mutation set PMID:14718172
- PEP3: null, classical genetics PMID:10905355
- RRT14: reduction of function, systematic mutation set PMID:34663920
- OST3: null, classical genetics PMID:18806213; null, homozygous diploid, systematic mutation set PMID:24360837
- PIN4: null, homozygous diploid, systematic mutation set PMID:24360837
- PKC1: null, heterozygous diploid, systematic mutation set PMID:24360837
- PRB1 (proteinase B): null, heterozygous diploid, systematic mutation set PMID:14718172
- SAP30: null, homozygous diploid, systematic mutation set PMID:24360837
- CYB5: null, homozygous diploid, systematic mutation set PMID:24360837
- KRE1: null, homozygous diploid, systematic mutation set PMID:24360837
- POL4: null, heterozygous diploid, systematic mutation set PMID:14718172
- PUF4: null, heterozygous diploid, systematic mutation set PMID:24360837
- AIM26: null, homozygous diploid, systematic mutation set PMID:24360837
- ACA1: null, heterozygous diploid, systematic mutation set PMID:14718172
- FPS1: null, homozygous diploid, systematic mutation set PMID:24360837
- HEM3: null, heterozygous diploid, systematic mutation set PMID:24360837
- POL12: null, heterozygous diploid, systematic mutation set PMID:14718172
- ALG5: null, homozygous diploid, systematic mutation set PMID:24360837
- VPH2 (Vph2p): null, classical genetics PMID:10905355
- BCK2: null, heterozygous diploid, systematic mutation set PMID:24360837
- TRS65: null, homozygous diploid, systematic mutation set PMID:24360837
- KRE6 (beta-glucan synthesis-associated protein KRE6): null, heterozygous diploid, systematic mutation set PMID:14718172; null, homozygous diploid, systematic mutation set PMID:24360837
- SIW14: null, homozygous diploid, systematic mutation set PMID:24360837
- YUR1: null, homozygous diploid, systematic mutation set PMID:24360837
- OPI6: null, homozygous diploid, systematic mutation set PMID:24360837
- ELM1: null, homozygous diploid, systematic mutation set PMID:24360837
- YHR139C-A (uncharacterized protein): null, heterozygous diploid, systematic mutation set PMID:14718172
- RPL2A: reduction of function, large-scale survey, mutant allele is a precise deletion of the intron PMID:22000012
- PMT1: null, homozygous diploid, systematic mutation set PMID:24360837
- YOL050C: null, homozygous diploid, systematic mutation set PMID:24360837
- FMN1: null, heterozygous diploid, systematic mutation set PMID:14718172
- JNM1: null, classical genetics PMID:18806213
- KCC4: null, heterozygous diploid, systematic mutation set PMID:14718172
- THP1: null, heterozygous diploid, systematic mutation set PMID:14718172
- NSG1: reduction of function, systematic mutation set PMID:34663920
- VPS33: null, classical genetics PMID:10905355
- CSF1: null, classical genetics PMID:18806213
- RPL26B: reduction of function, large-scale survey, mutant allele is a precise deletion of the intron PMID:22000012
- YIL001W: null, heterozygous diploid, systematic mutation set PMID:14718172
- PTR2: null, homozygous diploid, systematic mutation set PMID:24360837
- KES1: null, homozygous diploid, systematic mutation set PMID:24360837
- MMS22: null, heterozygous diploid, systematic mutation set PMID:14718172
- SWI4 (SBF complex DNA-binding subunit SWI4): null, classical genetics PMID:18806213
- ATF1: null, heterozygous diploid, systematic mutation set PMID:14718172; null, heterozygous diploid, systematic mutation set PMID:24360837
- VMA3: null, classical genetics PMID:10905355
- KRE9: null, heterozygous diploid, systematic mutation set PMID:24360837
- PRO2: null, heterozygous diploid, systematic mutation set PMID:14718172
- RPL14A: reduction of function, large-scale survey, mutant allele is a precise deletion of the intron PMID:22000012
- RPB7: null, heterozygous diploid, systematic mutation set PMID:14718172
- GPI1: null, classical genetics PMID:10905355
- RPL7A: null, classical genetics PMID:22000012

Phenotype: resistance to chemicals: decreased (staurosporine)
Parent terms: is a resistance to chemicals: decreased
